Organism: Mus musculus
Source: miEAA, NPInter mature

microRNAs (6):
mmu-miR-153-3p, mmu-miR-375-3p, mmu-miR-379-3p, mmu-miR-411-3p, mmu-miR-431-3p, mmu-miR-758-3p

microRNA set: Hpd
